Disease: pontocerebellar hypoplasia type 2B
Species: Xenopus tropicalis
Database: Alliance of Genome Resources disease annotations
Description: A severe pontocerebellar hypoplasia that is characterized by progressive microcephaly, clonus, dysphagia and failure to thrive, has material basis in autosomal recessive inheritance of mutation in the TSEN2 gene.
Identifier: DOID:0060268
Synonyms: PCH2B; TSEN2-RELATED CONDITION
Parent terms: is a autosomal recessive disease; is a pontocerebellar hypoplasia type 2
Evidence codes: IEA electronic annotation

Associated genes (1):
- tsen2 (tRNA splicing endonuclease subunit 2): implicated via orthology, IEA based on TSEN2 (Hsa)
